Organism: Mus musculus
Source: ChIP-Atlas target genes
Method: ChIP-seq peaks within 1 kb of the transcription start site, averaged over public experiments; at most 1,000 genes are listed

Genes ranked by mean peak score (1000):
Kmt5b, Atp5f1b, Cox8a, Jund, Phf5a, Aco2, Cltc, Oasl1, Clec2d, Slc25a39, Mpc1, Rdh14, Zfp768, Ppif, Etfrf1, Dnai7, Aldoa, Gnb2, Atp5mc3, Emc4, Hspa9, Ogt, Tfrc, Itprip, Cyth1,
Pex2, Atp5mg, Vps13c, Pkm, Eif1ad, Banf1, U2surp, Chd2, Prkci, Rpa2, Shoc2, Bbip1, Ccdc88a, Zfp90, Ccnl2, Pou2af3, Oxnad1, Dph3, Macroh2a1, Ndufs1, Eef1b2, Wdr82, Tor1aip2, Tor1aip1, Fam53c,
Rsad1, Ndufa10, Enpp4, Zdhhc1, Matcap2, Msi2, Fastk, Eif3c, Sspn, Ppia, Cyp2u1, Pofut2, Chrm4, 2300009A05Rik, Flcn, Ogdh, Mcrip2, Gna12, Mff, Kmt2e, Psmc3ip, Sh2b1, Tcf3, Cabcoco1, Trim35,
Ube2i, Akr1b10, Tpm3, Mef2d, Wsb2, Vps28, Atg10, Nedd4, Ccni, 2010109A12Rik, Hnrnpf, Slc29a2, Rfc4, Edrf1, Pak1ip1, Tab1, Hsp90ab1, Nmnat3, Fam193a, Nenf, Rnps1, Ciao3, Ndufs3, Kbtbd4, Anapc5,
Pcolce, Atp2a2, Kmt2d, Timm8b, Sdhd, Sgo1, Galt, Pbld1, Ccdc91, Got1, Zcwpw2, Azi2, Srsf1, Oat, Cox5b, Zfp3, Pip5k1c, Ndufb5, Mrpl47, Zfand3, Arl15, Fam162a, Mix23, Micos10, Tomm40l,
Hemk2, Apoa2, Tnnt1, Cited2, Trip12, Fbxo36, Nyx, Ddx20, Naa20, Mtres1, Acbd5, Uba5, Acad11, Zranb2, Mul1, Ptpa, Crat, Narf, Fdx1, Cpped1, Fam120a, Idh1, Slf2, Cox20, Sdha,
Qrich1, Ccdc127, Alkbh7, Ube3a, Tbc1d9b, Plcd1, Ahsa2, Dlc1, Ttc13, Tmie, Arv1, Als2cl, Tcf4, Cbfa2t2, Eif4h, Snx29, Islr2, Ankrd10, Slc25a5, Ndufb6, Dnajb12, Gemin4, Dbil5, Ctsb, Wwox,
Crtc3, Smo, Zfp97, Bzw1, Uqcrc1, Rhobtb1, Kcnb1, Cul2, Cfl2, Usp19, Commd5, Atg16l2, 6820408C15Rik, Qtrt2, Ccdc191, Esrra, Zfp335, Plec, LOC114841036, Fkbp2, Comtd1, A430057M04Rik, Trpm7, Smim8, Tut7,
Kdm3a, Fbxw11, Supt7l, Slc4a1ap, Zscan25, Gm27021, Emc8, Cox4i1, Mtrf1l, Luc7l2, Pex5, Sdhaf4, Neurl4, 2810408A11Rik, Ndufb4, Lrch4, Spata17, Gpatch2, Itpka, Rbpms2, Ncbp2, Ncbp2as2, Rmnd5a, Nradd, Larp1,
Coa7, Kcng4, Idh3a, Hivep1, Fmc1, Rps14, Ube2q1, Slc16a1, Rpl13, Atrnl1, Rps29, Nufip2, Bcl2l12, Zfp1, Tmem43, Chchd4, Smc3, Dhps, Afg3l2, Calu, Mdfic, Kat7, Itpkb, Srek1ip1, Rmdn2,
Pkia, Pex11b, Mettl24, Kcnh2, Cwc27, Tesk1, Pgm1, Gucy2g, Dazap2, Pemt, Nfyc, Hexim2, Noct, Gpsm2, Cpt1a, Ccng2, Mllt6, Uros, Timm22, Ppara, Bccip, Tctn1, Slc4a8, Rpia, Gm38396,
Gabpb2, Cmpk1, Tmem87b, Tmem135, Sod3, Slc25a36, Osbpl2, Nudcd3, Fzd4, Chrac1, Fbrs, Zdhhc8, D17H6S53E, Pde12, Madd, Vwa8, Rbbp5, Pde8a, Rnh1, Phip, Oaz1, Dnajc11, Cmtm1, Utp18, Mbtd1,
Cox6a1, Atp5mj, Slc4a3, Otulin, Tle5, Eid2b, Coq9, Ciapin1, Smarce1, Polr2m, Cerk, Pttg1, Kctd13, Csnk1d, Taf15, Riox1, Pfkm, Trappc2b, Trap1, Ndufs4, Ldhb, 9430015G10Rik, Ttc14, Ndufa2, Ik,
Slbp, Naca, Nfat5, Hdac2, Cmtm4, Asap1, Zmym5, Phrf1, Ndufa12, Lgr6, Macrod1, Csnk1a1, Brd2, Cand1, Sephs1, Pnpla8, Pmp22, Hacd3, H1f2, Acan, Macir, Hjurp, Etfa, A730008H23Rik, Camk2g,
C9orf72, Ppm1k, Ngdn, Gng8, Hspa4, Tax1bp1, Stat3, Mef2a, Kif3b, Xpnpep3, St13, Acaa2, Ndufc1, Luzp1, Eif4e, Cep70, Msrb2, Tmx4, Tcp11l2, Tarbp2, Hagh, Fahd1, Exoc3, Eif3g, Carmil1,
Vps35l, Tmem11, Prpf39, Nipsnap3b, Tyw3, Cryz, Ccdc117, Acadm, Rdh13, Lrpprc, Capn5, Uck1, Rhbdd1, Pih1d2, Nkapd1, Zfp408, Tef, Psip1, Kpna7, Abhd2, Septin12, Plk2, Mlh1, Epm2aip1, Rprd2,
Pms2, Kmt5a, Arid2, Aimp2, Klhl23, Gabpb1, Zfp157, Icam5, Etl4, Atp5pf, Nipsnap2, Dtd2, Mppe1, Slc35f5, Rita1, Qrsl1, Fip1l1, Ddx54, Yap1, Slc5a6, Pcnt, Nudt15, Nfx1, Gmps, Atraid,
Triobp, Setd1a, Saysd1, Kxd1, H3c15, H3c14, H2ac19, H2ac18, Osbpl7, Dcaf11, Chmp3, Znrd2, Rap2a, Pura, Megf8, Drc8, Cox6c, Brpf1, Vcl, Snx17, Eif2b4, Nr1d2, Nr0b2, Mrpl48, Lyrm1,
Dcun1d3, B230307C23Rik, Sod2, Hacl2, Cdk15, Abhd3, Slc35e2, Phf12, Lifr, Klf16, Zfp142, Ube2b, Ssbp2, Rbm18, Pik3r3, Pdcd11, Mrrf, H3c13, H2bc18, Bcs1l, Atp5mk, Tssc4, Ska2, Prr11, Eef1a1,
Dph6, Blcap, Zfp266, Smg7, Slc25a28, Mlec, Gkap1, Nelfb, Napepld, Klhdc7a, Usp3, Pip4k2b, Nol8, H2bc21, H2ac20, Cenpp, Vsig10, Septin7, Rnf7, Cep68, Tcea2, Pank1, Cox7c, Trmo, Tbc1d15,
Pdik1l, Pcna, Klhl9, Galnt10, Zfp865, Fxn, Cdip1, Pgam1, Gsta3, Eed, Ech1, Sfxn5, Selenow, Ino80, Cdk2ap2, Bcl3, Mx2, Ftsj1, Tlnrd1, Slc25a3, Phf20, Pdcl, Mesd, Lima1, Hectd1,
Gpn3, Fam216a, Dgat2, Cln8, Capn7, Calm3, Bzw2, Ankmy2, Akr1b7, Zbtb44, Nceh1, Mterf2, Mroh1, Lancl2, Kcnj2, Cnnm4, Apol9a, Kdm5a, H2bc6, H1f4, Gpsm1, Cct5, Atpsckmt, Sap130, Map2,
Insc, Cmc2, Cenpn, Adh5, Srsf5, Slc3a2, Paxip1, Lcorl, Fxyd1, Ift38, Ca2, 1700037C18Rik, Tigd5, Stk24, Sh3bgr, Prex1, Eef1d, Snap29, Psme1, Pi4ka, Mlst8, Cycs, Snx15, Mthfd2l, Gpx4,
Ubac1, Msh3, H2ac21, Dhfr, Cox14, Ccdc57, Asf1a, Zmat5, Zfp248, Zbtb18, Uqcr10, Slc35b1, Psmb1, Prdm10, Ppp5c, Mycbp, Kdm3b, Vdac1, Stag1, Rnf14, Nucb1, Fus, Fastkd1, Akap10, Xndc1,
Txndc5, Snrpd3, Sacm1l, Rttn, Rnf121, Rbm25, Rabac1, Prkaa2, Mtch2, Mrpl12, Itgax, Gucd1, Calm2, Btrc, Stard5, Senp1, Prdx3, Klhl24, Foxk2, Ttll3, Sf3a2, Plekhj1, Patl1, Luc7l, Ism1,
Cdc42ep2, Zfp672, Tob2, Sh3bp5l, Setd2, Hipk3, Auh, Plekha2, Ppip5k2, Mat2b, Gin1, Faah, C2cd5, Dnaaf9, 2200002J24Rik, Thra, Ptpmt1, Oxsm, Ngly1, Nfix, Mat2a, H2-T7, Uqcrc2, Tigd2, Tbc1d32,
Stxbp4, Srek1, Nae1, Haus1, Epc1, Cox11, Cops3, Ca7, Atp5f1a, Tulp3, Tmem87a, Stam2, Parva, Pabpc1, Naa15, Ilrun, Ganc, Eif4g2, Dusp3, Aebp1, Zmynd12, St6galnac4, Ppcs, Osbpl1a, Msto1,
Impact, Fbxl15, Btbd1, Zfp354a, Vps13d, Slc30a7, Nrip1, Mrpl11, Extl2, Desi2, Armh3, Ubl7, Txndc11, Parp16, Mthfsl, Lsg1, Atf4, Zfand5, Prkdc, Mcm4, Vcf1, Mtnap1, Cwf19l1, Urgcp, Uchl3,
Phyh, Hspa8, Fancd2, Emc3, Dipk1b, Ddit4l, Abhd16a, Spata31e2, Zfp668, Zfp53, Tpcn2, Rbms1, Ppat, Phf1, Paics, Kif13a, Jade2, Erf, Atl3, Tnrc6a, Rasa1, Igdcc4, Atxn2, Actr8, Uqcrh,
Ubqln1, Ss18l1, Sf3b3, Psma7, Pole3, Lrrc41, Cog4, Abtb2, 4933430I17Rik, Tmem68, Tgs1, Spa17, Snx14, Siae, Plcb3, Ghdc, Cluh, Acot11, Sirt3, Psmd13, Ppp1r12b, Orc4, Mbd5, Mapk8ip1, Itgb3bp,
Gtf3c4, Eif3e, Efcab7, Ddx31, Dcp1a, Dab2ip, Actl6a, Zyg11b, Sgk1, Polg, Cdk5rap2, Usp9x, Timm17a, Repin1, Lamb2, Fgd4, Adck1, Ufm1, Tsc1, Tpgs1, Spag9, Ptges2, Paip2, Nuak1, Nqo2,
Nphp4, Ndst2, Mrpl4, Kcnab2, Esyt2, Eif3b, Afg1l, Zfp606, Tssk6, Trappc6b, Tfeb, Tanc1, Rpl35a, Retsat, Ndufa13, Ndrg2, Kctd9, Iqcg, Gbe1, Elmod3, Cyc1, Cdca2, Ap1g1, Zfp143, Spata1,
Slc37a1, Ndufb1, Gng5, Cpsf2, Casp7, Atp6v1e1, Aph1a, Txnrd2, Stxbp3, Serpinf1, Rhog, Rbpj, Pus10, Nnt, Comt, Commd3, Zfp36l2, Tom1, Plekha7, Meiob, Eci1, Arih1, Tada3, Sec13, Rexo4,
Mthfs, Lpgat1, Kifc3, H2bc24, H2bc23, H2ac24, H2ac23, Eno1, Cspg4, Btbd8, Arpc4, Apol9b, Ubc, Rpl22l1, Rbl1, Nsmce4a, H2bc15, H2ac15, Fbxl4, Dzip3, Dip2a, Cpq, Cip2a, Tprkb, Tmf1,
Pnisr, Phykpl, Nat8f1, Mapkapk2, H1f3, Fbxl20, Elp1, Abitram, Zscan18, Wdr75, Ttc32, Trp53inp2, Srp54c, Srp54b, Rnf214, Pcsk7, Krit1, Klf7, Got2, Ankib1, Zwint, Usp16, Ubtd1, Ttc8, Tcerg1,
Stap2, Srrm2, Plcl1, Phldb2, Mpnd, Mms19, Iqgap1, Chmp6, Atp5mf, Acat1, Slc20a1, Rpl21, Rnmt, Map4, Ints13, Fgfr1op2, Mims1, Epha4, Zkscan3, Ss18, Septin2, Pmf1, Palmd, Mrps11, Mrpl55,
Mrpl46, Ift88, Hdlbp, Gm6712, Elk4, Dennd2b, Col4a4, Col4a3, Calm1, C1qbp, Atxn2l, Ano6, Trrap, Tlk2, Pole4, Lnpep, Lipt2, H2bc4, H2ac6, Epb41l5, Eef2, Dhrs7, Ankrd13a, Zfp592, Ttc36,
Sugct, Prkar1a, Prepl, Mrpl39, Mplkip, Mettl4, Kdm7a, Camkmt, Zdhhc5, Ufc1, Ss18l2, Srsf2, Pfdn4, Myl12b, Mpzl3, Mfsd11, Ddx3x, Tyw5, Smim20, Slc25a10, Maip1, Kif20a, Pabir1, Fads2, Exoc3l,
Coa6, Clk4, Brd8, BC049762, Zfp787, Zfp655, Use1, Tpd52l2, Tnrc6b, Nfib, Mtx2, Ifrd1, Bcdin3d, Asmt, Adgrl1, Zdhhc6, Zc3h4, Vti1a, Vamp9, Usp42, Trim41, Tmem106b, Nsun6, Nmnat1, Lzic,
Irgq, Ccnt2, Arl5b, Tmem70, Timm9, Tex22, Polr3d, Oma1, Ndufs7, Kpnb1, Immt, Fbxo8, Fam53b, Cep44, 2700049A03Rik, Zfp219, Bltp3b, Rnf139, Phlda3, Pdcd6ip, Nudt5, Mtbp, Mrpl13, Fth1, Cdc123

Factor: Nr5a1 (nuclear receptor subfamily 5, group A, member 1)
